(S)-dimetindene
Homo sapiens, Probes & Drugs

Targets (11):
- CYP2C9 (cytochrome P450 family 2 subfamily C member 9): biochemical pActivity 6.3
- CHRM5 (cholinergic receptor muscarinic 5): antagonist; biochemical pActivity 6.12; cellular pActivity 6.12
- CHRM1 (cholinergic receptor muscarinic 1): antagonist; biochemical pActivity 6.72; cellular pActivity 6.72
- CYP2D6 (cytochrome P450 family 2 subfamily D member 6 (gene/pseudogene)): biochemical pActivity 4.9
- CYP2C19 (cytochrome P450 family 2 subfamily C member 19): biochemical pActivity 5.6
- CHRM3 (cholinergic receptor muscarinic 3): antagonist; biochemical pActivity 6.86; cellular pActivity 6.86
- TSHR (thyroid stimulating hormone receptor): biochemical pActivity 4.4
- HRH1 (histamine receptor H1): antagonist; biochemical pActivity 7.16; cellular pActivity 7.16
- CHRM4 (cholinergic receptor muscarinic 4): antagonist; biochemical pActivity 6.53; cellular pActivity 6.53
- CYP1A2 (cytochrome P450 family 1 subfamily A member 2): biochemical pActivity 4.7
- CHRM2 (cholinergic receptor muscarinic 2): antagonist; biochemical pActivity 7.52; cellular pActivity 7.52
